Gene list: smyd2b
Species: Danio rerio
Database: FishEnrichr library GO Biological Process 2018
Set type: genes annotated to a Gene Ontology biological process

Genes (53):
- abl1 (ABL proto-oncogene 1, non-receptor tyrosine kinase)
- abl2 (ABL proto-oncogene 2, non-receptor tyrosine kinase)
- atp6ap1b (ATPase H+ transporting accessory protein 1b)
- blk (BLK proto-oncogene, Src family tyrosine kinase)
- btc (betacellulin, epidermal growth factor family member)
- btk (Bruton tyrosine kinase)
- ccnd1 (cyclin D1)
- ccnd3 (cyclin D3)
- ccnjl (cyclin J like)
- ccno (cyclin O)
- cdk2 (cyclin dependent kinase 2)
- cdkn1ba (cyclin dependent kinase inhibitor 1Ba)
- cdkn1bb (cyclin dependent kinase inhibitor 1Bb)
- cnot7 (CCR4-NOT transcription complex, subunit 7)
- cops9 (COP9 signalosome subunit 9)
- csf3a (colony stimulating factor 3 (granulocyte) a)
- csf3b (colony stimulating factor 3 (granulocyte) b)
- cxcl12a (C-X-C motif chemokine ligand 12a)
- ecrg4a (ECRG4 augurin precursor a)
- ecrg4b (ECRG4 augurin precursor b)
- fgfr2 (fibroblast growth factor receptor 2)
- fgfr3 (fibroblast growth factor receptor 3)
- fgfr4 (fibroblast growth factor receptor 4)
- garem1 (GRB2 associated regulator of MAPK1 subtype 1)
- igf1 (insulin like growth factor 1)
- jund (JunD proto-oncogene, AP-1 transcription factor subunit)
- june (JunE proto-oncogene, AP-1 transcription factor subunit)
- larp7 (La ribonucleoprotein 7, transcriptional regulator)
- m17 (IL-6 subfamily cytokine M17)
- nanog (nanog homeobox)
- pdgfaa (platelet-derived growth factor alpha polypeptide a)
- pdgfab (platelet-derived growth factor alpha polypeptide b)
- pdgfc (platelet derived growth factor c)
- pdgfd (platelet derived growth factor d)
- ptk2ba (protein tyrosine kinase 2 beta, a)
- ptk2bb (protein tyrosine kinase 2 beta, b)
- ptk6a (PTK6 protein tyrosine kinase 6a)
- ptk6b (PTK6 protein tyrosine kinase 6b)
- recql4 (RecQ helicase-like 4)
- rtkn2 (rhotekin 2)
- scrt2 (scratch family zinc finger 2)
- si:ch211-152f23
- six1a (SIX homeobox 1a)
- six1b (SIX homeobox 1b)
- smyd2a (SET and MYND domain containing 2a)
- tcf7l1a (transcription factor 7 like 1a)
- tcf7l1b (transcription factor 7 like 1b)
- tgfb2 (transforming growth factor, beta 2)
- tgfb3 (transforming growth factor, beta 3)
- tgfb5 (transforming growth factor, beta 5)
- tipin (timeless interacting protein)
- yes1 (YES proto-oncogene 1, Src family tyrosine kinase)
- zic2a (zic family member 2 (odd-paired homolog, Drosophila), a)
